Organism: Homo sapiens
Source: DisGeNET, all sources
Class: Disease or Syndrome

Score 0.3 or more (22):
PITX2, NKX2-5, GATA4, GATA6, GJA5, KCNA5, KCNE1, KCNJ2, KCNQ1, MYL4, NPPA, SCN1B, SCN2B, SCN4B, SCN5A, TTN, NUP155, KCNE2, ABCC9, SCN3B, NKX2-6, GATA5

Disease: ATRIAL FIBRILLATION, FAMILIAL, 1 (disorder)
UMLS: C1843687
